Skil (SKI-like proto-oncogene)
Mus musculus, RegNetwork

Targets (6):
- Fzr1 (fizzy and cell division cycle 20 related 1)
- Map3k7 (mitogen-activated protein kinase kinase kinase 7)
- Pml (promyelocytic leukemia)
- Smurf2 (SMAD specific E3 ubiquitin protein ligase 2)
- Trp53 (transformation related protein 53)
- Ubc (ubiquitin C)
